Organism: Gallus gallus
Source: Gene Ontology annotations
Aspect: biological process
Evidence codes: IBA biological aspect of ancestor; IEA electronic annotation

Genes annotated directly (1):
- CLRN1 (clarin 1): involved in, IBA; IEA

Genes annotated directly: involved in, IEA (5):
CDH23, MYO7A, PCDH15, USH1C, USH1G

GO term: equilibrioception
The series of events required for an organism to receive an orientational stimulus, convert it to a molecular signal, and recognize and characterize the signal. Equilibrioception refers to a combination of processes by which an organism can perceive its orientation with respect to gravity. In animals, stimuli come from labyrinth system of the inner ears, monitoring the direction of motion; visual stimuli, with information on orientation and motion; pressure receptors, which tell the organism which body surfaces are in contact with the ground; and proprioceptive cues, which report which parts of the body are in motion.
Identifier: GO:0050957
Synonyms: sensory perception of orientation with respect to gravity
Parent terms: is a sensory perception; part of neuromuscular process controlling balance
